Organism: Homo sapiens
Source: ChEA3 tissue library, innate immunity
Content: genes co-expressed with the factor in samples of this tissue

Co-expressed genes (300):
IGKV1-9, SRMP2, FAM90A16, FAM90A18, FAM90A19, FAM90A9, CCDC187, EEF1DP6, OR2AO1P, RP11-142L1.3, OR11H12, HMGB1P7, RP11-1060J15.3, CTD-2643K12.1, HMGB1P16, SHLD2P2, PCGF7P, XBP1P1, CH17-60O17.7, DAO, RPL36AP13, RPS3AP41, NMD3P1, RP11-1084A12.1, RP11-236P24.1,
RP11-151H2.3, MROH2B, RP11-677M14.6, RPS6P7, RPL32P26, OR11H13P, RP11-480N24.4, OTP, TEX12, UCP3, RP11-50E11.2, HERPUD2, MBD3L3, RP11-383F6.1, RNF43, RP11-73E6.2, RPS6P16, FTLP15, ANKFN1, RP11-432M8.18, DBIL5P2, RP11-834C11.7, AC003006.7, OBSCN-AS1, RP11-766H1.1,
OR2A7, TRAV29DV5, AGAP10P, RPS26P56, RP11-175P19.2, ST13P5, FAM50B, LYG2, RP5-1009N12.1, XRCC6P2, DND1P1, MTND5P5, RP11-472B18.1, TULP1, RP11-95J11.1, KCNJ12, ANAPC4, RP13-585F24.1, RP11-767N6.2, MYO18B, NFX1, DPH7, PIGFP2, RPSAP18, ZNF460,
RP11-347J14.4, DPPA3, SYCE2, EMBP1, SOSTDC1, MATN1, ZRSR2P1, RPS11P6, SLC23A3, GFRAL, ESAM, PPP1R14D, H3C6, SLC35A4, SYPL2, STRIP1, NME9, CTRL, SPPL2B, EIF3EP2, RP11-464D20.2, TREML2, ADPRH, CFAP65, IGHV3-30,
CEP164P1, ZNF559, TOP3A, CTD-2542C24.2, PRORSD1P, MBLAC1, DRC5, WFDC3, PABPC1P11, THAP12P9, RP11-209M4.1, RP11-64D22.1, ALG12, UNC45B, SMIM22, RPL17P33, EHMT1, IGSF1, FAM90A24, AC007969.5, FAM238B, NOXO1, RPSAP49, OSBPL7, TSACC,
BBS4, TEX11, RP11-253E3.1, POU6F2, PCDHGA5, ART3, SACK1C, OR11A1, HSD17B7P2, ZNF780B, CKLF-CMTM1, PRR23C, RP3-340H11.2, ZNF263, TYW1, GDF5, USP29, BANK1, DDX19B, RPS12P20, ZNF587B, HMGB1P8, ATP6V1G1P7, COL20A1, SNTN,
FBXL9P, FFAR1, RP11-111H13.1, PYHIN1, PRICKLE3, MOV10L1, DNAL4, GLRXP3, VN1R2, RP11-29H23.5, GDPD4, ZNF221, PCDH9, AGK, RP11-364B6.2, RP11-69L16.5, THAP11, IL20RB, MTRNR2L5, TM4SF20, ZNF594, RAX2, TARM1, C8orf74, PDILT,
PROX2, NOS2P3, FAM74A4, ITFG2, DFFB, FAM9C, CTD-2568A17.1, BMS1P17, ZPBP2, PARN, ESS2, ITPR3, TCAM1P, ZNF776, RP11-346I3.2, RP11-694O4.1, SPIDR, SNX21, DMBX1, BUB3, DIO2, TBX4, XX-CR54.1, RGR, SNX32,
KLF2P4, EPS15P1, RP11-564A8.4, RGSL1, ANKAR, NPAP1P2, ARHGAP42P4, FASTKD5, VWC2, LGSN, FUT2BP, RP11-10L12.2, GPX2, RP11-1016B18.1, PANO1, FBXW12, RHBDD1, SLC52A3, MTHFSD, ALKBH4, MED7, STK3, MTRNR2L2, PRSS40A, ANKRA2,
CARM1LP, MINDY4, CTD-2179L22.1, RBM41, WFDC11, PKD2L2, CH17-224D4.1, RP5-961K14.2, GPR63, RP11-333E13.4, UBL4A, CIAO3, C1orf167, SWSAP1, GTPBP8, UFL1, IGHV3-33, VRTN, UGT2A1, CYP17A1, MAU2, DNAAF10, TADA2A, LIN7B, BTN3A2,
SLC6A14, CCS, DPH2, WDR72, IL33R, APOBEC3F, ZNF101, CABP1, CCNT2, ZNF592, CNBD2, RP11-77H9.1, AL049794.1, CALHM5, CTD-3035D6.1, SDHAF3, BSND, CPNE1, KCNH6, ZNF630, AF011889.5, SMIM31, RPL13AP20, ART4, NKRF,
ANXA13, RP11-308D16.2, P2RY8, ZNF134, SPMIP5, TPTE2P2, IGKJ1, IARS2P1, RP5-859M6.1, JAK1, AC013264.1, PDE7B, ZNF658, CES3, NUP58, LRWD1, CDH15, LRRC8E, UGT8, RP11-293I14.2, ADSS1, MTRNR2L7, KAT5, RANBP10, L1TD1

Transcription factor: ZSCAN21 (zinc finger and SCAN domain containing 21)
